Organism: Homo sapiens
Source: Enrichr library Cancer Cell Line Encyclopedia
Set type: genes highly expressed in a cancer cell line relative to other lines
Resource: https://portals.broadinstitute.org/ccle/home

Genes (62):
ACOXL, ALDH1L1, BMP3, BTBD16, CALB1, CAPNS2, CASP14, CLCA4, CNGA1, CYP27C1, CYP2B6, DHRS9, DKFZP434J0226, DUOX1, DUSP9, EPHB6, FABP4, FGFR3, FSIP1, FZD10, FZD10-AS1, GJB6, GKN1, HSF2BP, IL20RA,
IVL, KCNJ15, KRT13, KRT36, LOC100506428, LOC100506559, LOC100507240, LOC201651, LOC283624, LOC400940, LUZP2, LY6D, MMEL1, MMP12, MMRN2, MPRIP, MTCP1, MTUS2, NALCN, NIPAL4, NRG4, OCLM, OR11A1, OR2W1, OXGR1,
PCED1B, PLA2G2F, POU2AF2, SLC1A6, SNCG, SNX31, SRGAP3, TACC3, TGM5, UPK1B, USP31, WNT11

Set: RT11284 URINARY TRACT
